# TG(24:0/18:3(9Z,12Z,15Z)/24:1(15Z))

Organism: Homo sapiens
Source: Harmonizome dataset HMDB Metabolites of Enzymes
Set type: metabolite
Association: protein-metabolite associations by manual literature curation
Measurement: association by literature curation

Genes (34):
LIPA, LIPE, P4HB, APOA1, LIPG, CPT1B, MOGAT3, CETP, SLC27A1, APOA4, CD36, MOGAT2, PNPLA3, APOB, PLB1, LIPF, DGAT1, MTTP, LIPC, LPL, APOE, PNLIPRP1, PNLIPRP2, CES1, CPT2,
APOC3, APOA5, MGLL, DGAT2, MOGAT1, CEL, CPT1A, PNLIP, PNPLA4

Link: http://www.hmdb.ca/metabolites/HMDB47565
